MYO19 (Homo sapiens): relations recorded in curated interaction databases

MYO19 interacts with ABLIM1 (IntAct/BioGRID) [PMID 26496610]; ACTB (IntAct/BioGRID) [PMID 26496610]; ACTG1 (IntAct/BioGRID) [PMID 26496610]; ACTN1 (IntAct/BioGRID) [PMID 26496610]; ACTN4 (IntAct/BioGRID) [PMID 26496610]; ACTR10 (IntAct/BioGRID) [PMID 26496610]; ACTR2 (IntAct/BioGRID) [PMID 26496610]; ACTR3 (IntAct/BioGRID) [PMID 26496610]; ADD3 (IntAct/BioGRID) [PMID 26496610]; AFAP1 (IntAct/BioGRID) [PMID 26496610]; AHNAK (IntAct/BioGRID) [PMID 26496610]; AKAP1 (BioGRID) [PMID 33961781, 34079125]; ANLN (IntAct/BioGRID) [PMID 26496610]; ANTXR1 (IntAct/BioGRID) [PMID 26496610]; ANXA2 (IntAct/BioGRID) [PMID 26496610]; AP2A1 (IntAct/BioGRID) [PMID 26496610]; AP2B1 (IntAct/BioGRID) [PMID 26496610]; AP2M1 (IntAct/BioGRID) [PMID 26496610]; APLNR (BioGRID) [PMID 33961781]; AQP3 (BioGRID) [PMID 33961781]; ARHGAP11A (IntAct/BioGRID) [PMID 26496610]; ARHGAP21 (IntAct/BioGRID) [PMID 26496610]; ARHGAP42 (IntAct/BioGRID) [PMID 26496610]; ARPC1B (IntAct/BioGRID) [PMID 26496610]; ARPC2 (IntAct/BioGRID) [PMID 26496610].
MYO19 interacts with ARPC3 (IntAct/BioGRID) [PMID 26496610]; ARPC4 (IntAct/BioGRID) [PMID 26496610]; ARPC5L (IntAct/BioGRID) [PMID 26496610]; ASB14 (BioGRID) [PMID 33961781]; B3GNT3 (BioGRID) [PMID 33961781]; BASP1 (IntAct/BioGRID) [PMID 26496610]; BMI1 (IntAct) [PMID 34316702]; BMP2K (IntAct/BioGRID) [PMID 26496610]; BNIP3 (BioGRID) [PMID 24981860]; BNIP3L (IntAct/BioGRID) [PMID 24981860]; CALD1 (IntAct/BioGRID) [PMID 26496610]; CALM1 (BioGRID) [PMID 33961781]; CALM2 (BioGRID) [PMID 33961781]; CALM3 (BioGRID) [PMID 33961781]; CAPZA1 (IntAct/BioGRID) [PMID 26496610]; CAPZA2 (IntAct/BioGRID) [PMID 26496610]; CAPZB (IntAct/BioGRID) [PMID 26496610]; CARD10 (IntAct/BioGRID) [PMID 26496610]; CAVIN1 (IntAct/BioGRID) [PMID 26496610]; CCNF (BioGRID) [PMID 36114006]; CCT4 (IntAct/BioGRID) [PMID 26496610]; CCT6A (IntAct/BioGRID) [PMID 26496610]; CD44 (IntAct/BioGRID) [PMID 26496610]; CD79B (IntAct/BioGRID) [PMID 28514442, 33961781]; CDC42 (BioGRID) [PMID 31871319].
MYO19 interacts with CDC42SE2 (IntAct/BioGRID) [PMID 26496610]; CETN3 (BioGRID) [PMID 33961781]; CFL1 (IntAct/BioGRID) [PMID 26496610]; CFL2 (IntAct/BioGRID) [PMID 26496610]; CHCHD3 (IntAct/BioGRID) [PMID 26496610]; CHMP4B (IntAct/BioGRID) [PMID 26496610]; CLEC16A (BioGRID) [PMID 36538041]; CLINT1 (IntAct/BioGRID) [PMID 26496610]; CLTA (IntAct/BioGRID) [PMID 26496610]; CLTB (IntAct/BioGRID) [PMID 26496610]; CLTC (IntAct/BioGRID) [PMID 26496610]; CLTCL1 (IntAct/BioGRID) [PMID 26496610]; COBL (IntAct/BioGRID) [PMID 26496610]; CORO1B (IntAct/BioGRID) [PMID 26496610]; CORO1C (IntAct/BioGRID) [PMID 26496610]; CORO2A (IntAct/BioGRID) [PMID 26496610]; CPM (IntAct/BioGRID) [PMID 26496610]; CRACD (IntAct/BioGRID) [PMID 26496610]; CTLA4 (BioGRID) [PMID 33961781]; CTTN (IntAct/BioGRID) [PMID 26496610]; CYBRD1 (IntAct/BioGRID) [PMID 26496610]; DAB2 (IntAct/BioGRID) [PMID 26496610]; DAPK3 (IntAct/BioGRID) [PMID 26496610]; DBN1 (IntAct/BioGRID) [PMID 26496610]; DCTN1 (IntAct/BioGRID) [PMID 26496610].
MYO19 interacts with DCTN2 (IntAct/BioGRID) [PMID 26496610]; DENND2B (IntAct/BioGRID) [PMID 26496610]; DGCR2 (BioGRID) [PMID 33961781]; DHDH (BioGRID) [PMID 33961781]; DHX16 (BioGRID) [PMID 34133714]; DIABLO (BioGRID) [PMID 32877691]; DNAH12 (BioGRID) [PMID 33961781]; DOCK7 (IntAct/BioGRID) [PMID 26496610]; DSG2 (IntAct/BioGRID) [PMID 26496610]; EFNA2 (BioGRID) [PMID 33961781]; ENOPH1 (IntAct/BioGRID) [PMID 26496610]; EPS15 (IntAct/BioGRID) [PMID 26496610]; ERBIN (IntAct/BioGRID) [PMID 26496610]; ESR1 (IntAct/BioGRID) [PMID 34591612]; ESR2 (BioGRID) [PMID 29509190]; EXD2 (BioGRID) [PMID 32877691]; FAM174A (BioGRID) [PMID 33961781]; FBXL4 (BioGRID) [PMID 32877691]; FBXO46 (IntAct/BioGRID) [PMID 26496610]; FCHO2 (IntAct/BioGRID) [PMID 26496610]; FCN3 (BioGRID) [PMID 33961781]; FIS1 (BioGRID) [PMID 32877691]; FKBP8 (BioGRID) [PMID 32877691]; FLII (IntAct/BioGRID) [PMID 26496610]; FLNA (IntAct/BioGRID) [PMID 26496610].
MYO19 interacts with FLNB (IntAct/BioGRID) [PMID 26496610]; FLOT1 (IntAct/BioGRID) [PMID 26496610]; FLOT2 (IntAct/BioGRID) [PMID 26496610]; GART (IntAct/BioGRID) [PMID 26496610]; GAS2L1 (IntAct/BioGRID) [PMID 26496610]; GAS2L3 (IntAct/BioGRID) [PMID 26496610]; GNAI1 (IntAct/BioGRID) [PMID 26496610]; GNB2 (IntAct/BioGRID) [PMID 26496610]; GP9 (BioGRID) [PMID 33961781]; GPIHBP1 (BioGRID) [PMID 33961781]; GPR182 (BioGRID) [PMID 33961781]; GPR45 (BioGRID) [PMID 33961781]; GPR55 (BioGRID) [PMID 33961781]; GPRC5A (IntAct/BioGRID) [PMID 26496610]; GSN (IntAct/BioGRID) [PMID 26496610]; GTSE1 (IntAct/BioGRID) [PMID 26496610]; HAX1 (BioGRID) [PMID 32877691]; HHIPL1 (BioGRID) [PMID 33961781]; HIP1R (IntAct/BioGRID) [PMID 26496610]; HLA-DPA1 (BioGRID) [PMID 26186194]; HLA-DQA1 (BioGRID) [PMID 26186194, 28514442]; HLA-DRA (BioGRID) [PMID 33961781]; HNF4A (BIND) [PMID 14988562]; HSCB (IntAct/BioGRID) [PMID 28380382]; HSP90AB1 (IntAct/BioGRID) [PMID 26496610].
MYO19 interacts with HTRA2 (IntAct/BioGRID) [PMID 24981860, 31617661]; IL13RA2 (IntAct/BioGRID) [PMID 28514442, 33961781]; IMMT (IntAct/BioGRID) [PMID 26496610]; INF2 (IntAct/BioGRID) [PMID 26496610]; IQGAP1 (IntAct/BioGRID) [PMID 26496610]; ISLR (BioGRID) [PMID 33961781]; ITGB4 (IntAct/BioGRID) [PMID 26496610]; ITLN1 (BioGRID) [PMID 33961781]; ITPR3 (IntAct/BioGRID) [PMID 26496610]; ITPRID2 (IntAct/BioGRID) [PMID 26496610]; KLK15 (BioGRID) [PMID 33961781]; KRT72 (IntAct/BioGRID) [PMID 26496610]; L3MBTL2 (IntAct/BioGRID) [PMID 26496610]; LDLRAD1 (BioGRID) [PMID 33961781]; LIMA1 (IntAct/BioGRID) [PMID 26496610]; LIMCH1 (IntAct/BioGRID) [PMID 26496610]; LMO7 (IntAct/BioGRID) [PMID 26496610]; LRRFIP2 (IntAct/BioGRID) [PMID 26496610]; LUZP1 (IntAct/BioGRID) [PMID 26496610]; LYPD1 (BioGRID) [PMID 33961781]; MAGEA8 (BioGRID) [PMID 33961781]; MAPK14 (IntAct/BioGRID) [PMID 26496610]; MAPRE1 (IntAct) [PMID 26496610]; MARCHF5 (BioGRID) [PMID 32877691]; MAVS (BioGRID) [PMID 32877691].
MYO19 interacts with MFN2 (BioGRID) [PMID 32877691]; MGARP (BioGRID) [PMID 33961781]; MICAL3 (IntAct/BioGRID) [PMID 26496610]; MISP (IntAct/BioGRID) [PMID 26496610]; MLNR (BioGRID) [PMID 33961781]; MPRIP (IntAct/BioGRID) [PMID 26496610]; MSN (IntAct/BioGRID) [PMID 26496610]; MTCH1 (BioGRID) [PMID 32877691]; MTCH2 (BioGRID) [PMID 32877691]; MTX2 (BioGRID) [PMID 32877691]; MYADM (IntAct/BioGRID) [PMID 26496610]; MYC (BioGRID) [PMID 29467282]; MYH10 (IntAct/BioGRID) [PMID 26496610]; MYH9 (IntAct/BioGRID) [PMID 26496610]; MYL10 (IntAct/BioGRID) [PMID 26186194, 28514442, 33961781]; MYL12A (IntAct/BioGRID) [PMID 26496610]; MYL12B (BioGRID) [PMID 33961781]; MYL2 (IntAct/BioGRID) [PMID 28514442, 33961781]; MYL6 (IntAct/BioGRID) [PMID 26496610]; MYL6B (IntAct/BioGRID) [PMID 26496610]; MYLK (IntAct/BioGRID) [PMID 26496610]; MYO10 (IntAct/BioGRID) [PMID 26496610]; MYO18A (IntAct/BioGRID) [PMID 26496610]; MYO1B (IntAct/BioGRID) [PMID 26496610]; MYO1C (IntAct/BioGRID) [PMID 26496610].
MYO19 interacts with MYO1E (IntAct/BioGRID) [PMID 26496610]; MYO5A (IntAct/BioGRID) [PMID 26496610]; MYO5B (IntAct/BioGRID) [PMID 26496610]; MYO5C (IntAct/BioGRID) [PMID 26496610]; MYO6 (IntAct/BioGRID) [PMID 26496610]; NAP1L1 (IntAct/BioGRID) [PMID 26496610]; NEXN (IntAct/BioGRID) [PMID 26496610]; NPAS1 (BioGRID) [PMID 33961781]; NRG1 (BioGRID) [PMID 26186194]; OCIAD1 (BioGRID) [PMID 32877691]; OPA1 (BioGRID) [PMID 32877691]; OPTN (BioGRID) [PMID 31723608]; PALLD (IntAct/BioGRID) [PMID 26496610]; PHKG2 (IntAct/BioGRID) [PMID 27173435]; PHLDB2 (IntAct/BioGRID) [PMID 26496610]; PICALM (IntAct/BioGRID) [PMID 26496610]; PIK3C2A (IntAct/BioGRID) [PMID 26496610]; PIK3CA (IntAct) [PMID 34591642]; PLEC (IntAct/BioGRID) [PMID 26496610]; PLEKHA4 (BioGRID) [PMID 31091453]; PLEKHG3 (IntAct/BioGRID) [PMID 26496610]; PPP1CA (IntAct/BioGRID) [PMID 26496610]; PPP1CB (IntAct/BioGRID) [PMID 26496610]; PPP1CC (IntAct/BioGRID) [PMID 26496610]; PPP1R12A (IntAct/BioGRID) [PMID 26496610].
MYO19 interacts with PPP1R12B (IntAct/BioGRID) [PMID 26496610]; PPP1R18 (IntAct/BioGRID) [PMID 26496610]; PPP1R9A (IntAct/BioGRID) [PMID 26496610]; PPP1R9B (IntAct/BioGRID) [PMID 26496610]; PPP4R1L (BioGRID) [PMID 33961781]; PTPN1 (BioGRID) [PMID 32877691]; RAB27A (IntAct/BioGRID) [PMID 30833792]; RAC1 (IntAct/BioGRID) [PMID 27173435]; RAC2 (BioGRID) [PMID 31871319]; RAI14 (IntAct/BioGRID) [PMID 26496610]; RHOA (BioGRID) [PMID 31871319]; RHOD (BioGRID) [PMID 31871319]; RHOT2 (IntAct/BioGRID) [PMID 26496610, 28514442, 32877691, 33961781]; RMDN3 (BioGRID) [PMID 32877691]; RNF123 (BioGRID) [PMID 29676528]; SCARB2 (IntAct/BioGRID) [PMID 30833792]; SEC16A (IntAct/BioGRID) [PMID 26496610]; SGCA (BioGRID) [PMID 33961781]; SIPA1 (IntAct/BioGRID) [PMID 26496610]; SIPA1L1 (IntAct/BioGRID) [PMID 26496610]; SIPA1L3 (IntAct/BioGRID) [PMID 26496610]; SLC25A46 (BioGRID) [PMID 32877691]; SPECC1 (IntAct/BioGRID) [PMID 26496610]; SPECC1L (IntAct/BioGRID) [PMID 26496610]; SPTAN1 (IntAct/BioGRID) [PMID 26496610].
MYO19 interacts with SPTBN1 (IntAct/BioGRID) [PMID 26496610]; SPTBN2 (IntAct/BioGRID) [PMID 26496610]; SSH2 (IntAct/BioGRID) [PMID 26496610]; STOM (BioGRID) [PMID 26496610]; STON2 (IntAct/BioGRID) [PMID 26496610]; SVIL (IntAct/BioGRID) [PMID 26496610]; SYNPO (IntAct/BioGRID) [PMID 26496610]; TJP1 (IntAct/BioGRID) [PMID 26496610]; TJP2 (IntAct/BioGRID) [PMID 26496610]; TMOD1 (IntAct/BioGRID) [PMID 26496610]; TMOD3 (IntAct/BioGRID) [PMID 26496610]; TOM1 (IntAct/BioGRID) [PMID 26496610]; TOMM22 (IntAct/BioGRID) [PMID 29568061]; TPM1 (IntAct/BioGRID) [PMID 26496610]; TPM2 (IntAct/BioGRID) [PMID 26496610]; TPM3 (IntAct/BioGRID) [PMID 26496610]; TPM4 (IntAct/BioGRID) [PMID 26496610]; TPRN (IntAct/BioGRID) [PMID 26496610]; TRAK1 (BioGRID) [PMID 33961781]; TRAK2 (BioGRID) [PMID 33961781]; TRIM25 (BioGRID) [PMID 29117863]; TTC9C (IntAct/BioGRID) [PMID 26496610]; TUBA1B (IntAct/BioGRID) [PMID 26496610]; TUBB6 (BioGRID) [PMID 33961781]; TWF1 (IntAct/BioGRID) [PMID 26496610].
MYO19 interacts with UNC45A (IntAct/BioGRID) [PMID 26496610]; VDAC1 (IntAct/BioGRID) [PMID 26496610]; VDAC2 (IntAct/BioGRID) [PMID 26496610]; VSIG4 (BioGRID) [PMID 33961781]; WDR1 (IntAct/BioGRID) [PMID 26496610]; ZBTB20 (IntAct/BioGRID) [PMID 26496610].